Organism: Rattus norvegicus
Source: Gene Ontology annotations
Aspect: biological process
Evidence codes: ISO sequence orthology

Genes annotated directly (2):
- Pcdh15 (protocadherin related 15): acts upstream of or within, ISO
- Sox2 (SRY-box transcription factor 2): acts upstream of or within, ISO

GO term: detection of mechanical stimulus involved in equilibrioception
The series of events involved in equilibrioception in which a mechanical stimulus is received and converted into a molecular signal. During equilibrioception, mechanical stimuli may be in the form of input from pressure receptors or from the labyrinth system of the inner ears.
Identifier: GO:0050973
Synonyms: equilibrioception, detection of mechanical stimulus; equilibrioception, sensory detection of mechanical stimulus; equilibrioception, sensory transduction of mechanical stimulus; sensory detection of mechanical stimulus during equilibrioception; sensory transduction of mechanical stimulus during equilibrioception
Parent terms: is a detection of mechanical stimulus involved in sensory perception; part of equilibrioception
